# NACC2 (NACC family member 2)

Organism: Homo sapiens
Source: ChEA3 tissue library, skin
Content: genes co-expressed with the factor in samples of this tissue

Co-expressed genes (300):
ANXA6, SYDE1, PIP5K1C, MYL9, PXDN, SCARF2, FKBP10, FLNC, EMILIN1, CAVIN1, PLOD1, TLN1, CHPF2, LASP1, RASA3, GNA11, TPM2, ITGA5, GALNT10, PEA15, PLPPR2, AFAP1, RRBP1, PLOD3, RAB11FIP5,
MXRA7, MRAS, TMEM184B, SLC38A10, ARHGEF40, LAMB2, RCN3, KIRREL1, CD151, LMOD1, COL5A1, LOXL1, EFEMP2, VASN, SERPINH1, LOXL2, MRC2, ATP10A, KANK2, GNA12, FN1, TRIM8, PDLIM7, EVA1B, RTL8C,
ZYX, GJD3, PKN1, TRAM2, GNAI2, APBB1, DAPK3, MGAT1, CLIP2, POFUT2, ADGRA2, RUSC2, MGRN1, ABL1, CTIF, DMPK, TAGLN, ENG, LZTS2, PPP1R9B, COL5A2, NHERF2, CUEDC1, SLC39A13, CYB5R3,
SURF4, SLC4A2, CREB3L1, C11orf24, COL1A1, MYO1C, SDF4, ERGIC1, AP2A1, PGAP6, LOX, LRP10, CERCAM, TGFB1I1, PARVA, MAP2K3, ANKRD52, CNTNAP1, PCDHGB5, EHD2, CD248, OSBPL5, TIMP2, LRP1, ADAMTS2,
ZBTB47, CNN1, FZD2, COL4A2, HSPG2, ATP8B2, LAMC1, COL1A2, SLC16A3, ATP6V0CP3, MARCHF4, LMF2, MXRA8, BCAR1, SNPH, TRIOBP, TMEM240, MAN2B2, SMPD1, ZNF469, FSCN2, ZCCHC24, COL6A1, CCND1, IGFBP7,
NDST1, BMP1, RRAGA, CD276, GPSM1, B3GALT6, MVP, DAAM2, RIPOR1, LIMS2, COL6A2, TCIRG1, SEC61A1, CHPF, FLNA, DKK3, PNPLA6, SPARC, VPS18, TGFB1, CLEC11A, SLC12A4, SEPTIN9, FBN1, MAPKAPK2,
TSPAN4, SH3BP5L, CSF1, FERMT2, SCYL1, NCS1, LIMK1, CD81, AKT1, ITGA11, HIC1, NCDN, MEGF8, NID2, LTBP2, PACS1, RAB11FIP3, MGAT4B, PLXND1, KIF7, LRP3, NUCB1, MTSS2, MMP14, SNX9,
DENND5A, CENPB, ADCY6, RIN3, EVI5L, LMNA, NIBAN2, AP3D1, EXT1, ARHGEF2, LRFN4, MLLT1, GALNT2, NFATC4, GREM1, PPP1R12C, TBX2, PALM2AKAP2, RHBDF1, RPS6KA2, CDIPT, MYADM, ZDHHC7, NAGLU, AEBP1,
CKAP4, INPPL1, ACTN1, SHISA4, HDLBP, PKD1, QSOX1, P3H3, NID1, ZC3H7B, RFTN1, BGN, FGFRL1, PRRX2, TAOK2, CAVIN3, PCDHGA12, IGFBP4, HSPB7, ADD1, SKI, CAPN5, PCBP4, FOXL1, EHD1,
TMEM121, CCN2, ARHGDIA, APCDD1L, MYO9B, ARSA, JCAD, TEAD1, ANXA11, MAGED1, CHST3, ANPEP, RAB5C, LAMP1, TFE3, ADAMTSL1, VASP, STC2, SAMD14, MAST2, FAM234A, PCDHGC3, MRGPRF, RAB3IL1, P4HB,
CANT1, TTYH3, FAM20C, COL6A3, SPEG, DLGAP4, PDGFRB, FLOT1, LATS2, PPP1R18, RP11-603B24.2, PLIN3, BAHCC1, MAP4, CDH11, FSTL1, ABCD1, UBXN6, THY1, CXXC5, DIRAS1, INF2, MEX3D, DAP, GRINA,
COPG1, NUMBL, BACE1, CD99L2, ELN, IRF2BP1, COL5A3, TWIST2, ZNF358, TECPR2, AHRR, UBTD1, ZER1, PXDC1, ADAM19, MXD4, SPOCD1, TMEM127, CALD1, JPH2, PIEZO1, DLG4, SRPX, RCN1, P3H1
